Relations of Homo sapiens OLFM4 in curated interaction databases, through Pathway Commons

OLFM4 interacts with ALDH16A1 (BioGRID) [PMID 26186194]; APP (BioGRID) [PMID 21832049]; AQP2 (IntAct/BioGRID) [PMID 32296183]; AQP3 (IntAct/BioGRID) [PMID 32296183]; ATXN1 (HPRD) [PMID 16713569]; BMP7 (IntAct/BioGRID) [PMID 26186194, 28514442, 33961781]; BSCL2 (IntAct/BioGRID) [PMID 32296183]; C3 (HPRD) [PMID 2824652]; CFTR (IntAct) [PMID 35156780]; CLDN7 (IntAct/BioGRID) [PMID 32296183]; CLEC17A (IntAct/BioGRID) [PMID 32296183]; CLEC7A (IntAct/BioGRID) [PMID 32296183]; CLSTN3 (IntAct/BioGRID) [PMID 32296183]; CLTRN (IntAct/BioGRID) [PMID 32296183]; COL18A1 (BioGRID) [PMID 26186194]; CREB3L1 (IntAct/BioGRID) [PMID 32296183]; DAZ1 (HPRD) [PMID 12511597]; DDX11L8 (IntAct/BioGRID) [PMID 26186194, 28514442]; DHFR2 (IntAct/BioGRID) [PMID 26186194, 28514442, 33961781]; DNAJB9 (BioGRID) [PMID 26186194]; EGFL8 (BioGRID) [PMID 33961781]; EMILIN3 (BioGRID) [PMID 26186194, 33961781]; EREG (IntAct/BioGRID) [PMID 32296183]; ERF (IntAct/BioGRID) [PMID 26186194, 28514442, 33961781]; ETV3 (IntAct/BioGRID) [PMID 26186194, 28514442, 33961781].
OLFM4 interacts with EXOC8 (BioGRID) [PMID 26186194]; FAAP100 (IntAct/BioGRID) [PMID 26186194, 28514442]; FAM209A (IntAct/BioGRID) [PMID 32296183]; FNDC9 (IntAct/BioGRID) [PMID 32296183]; FUT11 (IntAct/BioGRID) [PMID 26186194, 28514442]; FUT8 (BioGRID) [PMID 26186194]; GJA8 (BioGRID) [PMID 33961781]; GNG8 (BioGRID) [PMID 33961781]; GNL3L (IntAct/BioGRID) [PMID 26186194, 28514442, 33961781]; GNPTG (BioGRID) [PMID 26186194]; HDAC1 (HPRD) [PMID 18206970]; HDAC3 (HPRD) [PMID 18206970]; HSPA5 (BioGRID) [PMID 33961781]; IL11RA (IntAct/BioGRID) [PMID 32296183]; INS (BioGRID) [PMID 32457219]; INTS6 (IntAct/BioGRID) [PMID 26186194, 28514442, 33961781]; ITM2C (IntAct/BioGRID) [PMID 32296183]; KASH5 (IntAct/BioGRID) [PMID 25416956]; KIR2DL3 (IntAct/BioGRID) [PMID 32296183]; KIR2DS2 (BioGRID) [PMID 32296183]; KIR3DL3 (IntAct/BioGRID) [PMID 32296183]; KLK10 (BioGRID) [PMID 33961781]; LDLRAD1 (IntAct/BioGRID) [PMID 25416956, 31515488, 32296183]; LEUTX (IntAct/BioGRID) [PMID 32296183]; LHFPL2 (IntAct/BioGRID) [PMID 32296183].
OLFM4 interacts with MTFR1L (IntAct/BioGRID) [PMID 26186194, 28514442, 33961781]; NCOR1 (HPRD) [PMID 18206970]; NID2 (IntAct/BioGRID) [PMID 26186194, 28514442, 33961781]; NOD1 (IntAct/DIP) [PMID 20534456]; NOD2 (IntAct/DIP) [PMID 20534456]; P3H3 (IntAct/BioGRID) [PMID 26186194, 28514442, 33961781]; P3H4 (BioGRID) [PMID 26186194]; PDF (IntAct/BioGRID) [PMID 26186194, 28514442]; PVR (IntAct/BioGRID) [PMID 32296183]; PVRIG (IntAct/BioGRID) [PMID 32296183]; QPCTL (IntAct/BioGRID) [PMID 32296183]; RBPMS (IntAct/BioGRID) [PMID 26186194, 28514442, 33961781]; RDH13 (IntAct/BioGRID) [PMID 26186194, 28514442]; RHBDD1 (BioGRID) [PMID 33961781]; RPUSD3 (BioGRID) [PMID 26186194]; SDF2L1 (IntAct/BioGRID) [PMID 28514442]; SLC18A1 (IntAct/BioGRID) [PMID 32296183]; SLC22A23 (IntAct/BioGRID) [PMID 32296183]; SUSD3 (IntAct/BioGRID) [PMID 32296183]; SYNE4 (IntAct/BioGRID) [PMID 25416956]; TAFAZZIN (BioGRID) [PMID 33961781]; TFB2M (BioGRID) [PMID 26186194]; TFR2 (IntAct/BioGRID) [PMID 32296183]; TMEM130 (IntAct/BioGRID) [PMID 32296183]; TNFSF11 (IntAct/BioGRID) [PMID 32296183].
OLFM4 interacts with TNFSF14 (IntAct/BioGRID) [PMID 32296183]; TOR3A (BioGRID) [PMID 26186194]; TRUB2 (BioGRID) [PMID 26186194]; TSPAN18 (BioGRID) [PMID 32296183]; USP54 (BioGRID) [PMID 26186194]; WDR59 (BioGRID) [PMID 26186194]; ZNF281 (BioGRID) [PMID 26186194, 33961781].